Colon_Graudens06_863genes
Homo sapiens, GeneSigDB

SuppTable3. Descriptive statistics and annotation of differentially expressed genes

Tissue: Colon
Study organism: Human
Platform: Custom cDNA Array
Source paper: PMID 16542501, SuppTable31

Genes (727):
AAR2, ABAT, ABCA2, ABCB1, ABCC1, ABCC5, ABHD6, ABL1, AC002094.1, AC013461.1, AC024575.1, AC104304.1, ACADVL, ACLY, ACSS3, ACTC1, ACTR1A, ACVRL1, ACY1, AD000671.1, ADAM19, ADCY2, ADH1B, ADISSP, AGPAT3,
AGRN, AHNAK, AHR, AK4, AKR1C2, AKR1C3, AL928654.7, ALAS1, ALDH1A1, ALDH3A1, ALDH4A1, ALDOA, ALDOB, AMOTL2, AMPD3, ANGPTL7, ANP32B, ANXA5, AP3S1, APCS, APOC2, APOL1, ARAP3, AREG, ARHGDIB,
ARHGEF5, ARL4A, ARL4C, ARMCX1, ASF1B, ASNS, ASS1, ATOSB, ATP11A, ATP1A3, ATP1B1, ATP6V1G1, ATPAF2, AURKA, AURKB, AZGP1, B9D2, BCAS2, BCL3, BCL6, BDH1, BGN, BHMT, BICD2, BIRC5,
BLVRA, BMERB1, BNC2, BRD9, BTK, C1orf198, C1orf94, C1S, C2, C3, C4BPB, C8B, C8orf58, CA12, CALCOCO1, CAP1, CAPNS1, CARD19, CASP1, CBS, CCDC137, CCN1, CCND2, CCNE2, CCR1,
CCS, CD320, CD38, CD53, CDC123, CDC20, CDC45, CDCA3, CDCA5, CDIN1, CDIP1, CDK18, CDK4, CDK7, CDKN1A, CDKN1C, CDKN2D, CEBPB, CEP55, CERCAM, CERS4, CES1, CFB, CFHR1, CHAC1,
CHEK1, CHEK2, CHGA, CHGB, CHMP1B, CKB, CKMT1A, CKS1B, CLDN10, CLSTN2, CNNM2, CNOT11, CNTFR, COL11A1, COL17A1, COL2A1, COL4A2, COL5A1, COL6A1, COL6A2, COL9A3, COPE, COX4I1, COX7C, CPAP,
CRACR2A, CRADD, CRMP1, CRYM, CSRP1, CST1, CX3CL1, CXCL11, CXCR2, CXXC5, CYB5R1, CYCS, CYFIP2, CYP1B1, CYP2A6, CYP2C8, DAB2, DAD1, DBN1, DCN, DDC, DDIT4, DDR2, DDRGK1, DDX11,
DENND5A, DEPDC7, DGCR8, DHCR7, DHX37, DIRAS2, DLX1, DNAJB2, DNAJC15, DNASE2, DNMT3L, DOK3, DOLK, DPP4, DPYSL2, DRD2, DSTN, DTX1, DUSP1, DUSP4, DUSP6, ECHDC3, ECI2, ECM1, ECT2,
EFEMP2, EGLN3, EGR1, EIF1AY, EIF2AK2, EIF3L, ELF2, ELK3, EMILIN1, ENG, ENO2, EPAS1, EPO, EVA1A, EYA2, F10, F2R, FA2H, FAAP100, FAF2, FAH, FAM110A, FAM114A1, FAP, FASTK,
FAXDC2, FDFT1, FERMT2, FGB, FGFBP1, FGFR1, FGFR2, FGFRL1, FGL1, FHIP2B, FKBP1A, FKBP4, FLT1, FOS, FOSB, FOXK2, FOXM1, FSD1, FSTL1, FTL, FURIN, FXYD5, GABARAPL1, GABRA4, GAL,
GARS1, GCG, GDF15, GDI1, GGCX, GIPC1, GJA5, GLG1, GLO1, GLUL, GOLGA4, GOT1, GPHRB, GPR162, GPRIN2, GPSM1, GPX1, GPX3, GRIA4, GRIK2, GRK5, GRN, GSTA2, GSTM3, GSTM4,
GSTT1, GSTZ1, GTF2H1, GTF2H2, GUCY1A1, GUCY1B1, GYPA, H19, H2AC19, H2BC21, H4C15, H4C8, HABP2, HADH, HADHB, HBG1, HEXIM1, HIGD2A, HJURP, HMBOX1, HMGA1, HMGB2, HMGCS1, HMMR, HNRNPAB,
HOXA1, HOXB5, HOXB7, HOXD3, HP, HPDL, HPX, HRK, HSD11B1, HSD17B2, HSPA1B, HSPD1, HSPE1, HSPG2, HTR3A, HUS1, IFITM3, IFNGR2, IGFBP4, IGFBP6, IGFBP7, IGSF8, IL1RN, IL2RB, IL7,
IMPA1, INHBA, INHBE, IRF2BP1, ITGB2, ITIH3, IVD, JKAMP, JUNB, KAT14, KCNG4, KCNS3, KCTD15, KDM5A, KHK, KIAA0040, KIF13A, KIF1A, KIF20B, KIF2C, KIF4A, KLC1, KLF10, KLF13, KLHDC3,
KLK1, KMT2A, LAMA2, LAMB1, LBP, LCN2, LDHB, LITAF, LMCD1, LMNB2, LMO2, LOXL2, LPL, LPXN, LRRC8D, LSM4, LTBP4, LTF, LUM, LXN, LYN, MACIR, MAD2L1, MALAT1, MAPK12,
MAPK8, MAPK9, MARCHF3, MB, MBD3, MBL2, MCM2, MCM5, MCM6, MCM7, MCTS1, MCUB, MED8, MEIS2, METTL14, MFAP1, MGAT5B, MGP, MGST1, MICAL1, MICALL1, MIF, MITF, MKKS, MLF1,
MLPH, MMP1, MMP11, MMP3, MMP7, MNAT1, MPDU1, MPG, MPP1, MPRIP, MRPL45, MRPS10, MSH3, MSH5, MSH6, MSLN, MSX2, MT1H, MTA3, MTARC2, MTHFD1, MVD, MYBPC1, MYC, MYEOV,
MYH7B, MYL9, MYOD1, MYOF, N4BP3, NAA20, NAV1, NCALD, NCKAP5L, NDC1, NDC80, NDRG1, NDRG4, NEK9, NET1, NEU1, NFKB1, NIPSNAP3A, NLRP2, NNMT, NOL6, NR4A2, NRAP, NRIP3, NSMCE4A,
NSUN5, NUDT11, NUDT6, NUP88, NXT1, OCLN, OLFML2A, OR2C3, ORM1, OSR2, P2RX5, P3H3, PACSIN3, PAGE5, PAICS, PC, PCDHGC3, PCED1A, PCED1B, PCK2, PCNA, PCOLCE, PDCD6IP, PDGFRL, PDHB,
PDLIM7, PDXK, PDXP, PEA15, PECAM1, PF4, PFN2, PHGDH, PHLDB1, PIAS3, PIGC, PIM1, PIP4P1, PLA2G2A, PLAAT3, PLAT, PLCB4, PLCG2, PLEC, PLEKHO1, PLGLB2, PLIN2, PLK1, PLK3, PLP1,
PLTP, PLXNA2, PNMA1, POLG2, POLR1D, PPAN, PPAT, PPCDC, PPM1F, PPM1N, PPP1R3C, PPP2CA, PPP3CB, PPP3CC, PRAME, PRC1, PRELID1, PREX1, PRG2, PRKACB, PRKCD, PRKCG, PRKCZ, PRKDC, PRMT2,
PRRC2B, PSAT1, PSEN1, PSG9, PSMA3, PSMB2, PTEN, PTGS1, PTGS2, PTK2, PTMS, PTP4A3, PTPRD, PTPRG, PTPRN, PTTG1IP, PWP2, PXDN, RAB31, RAB3A, RAB4B, RACK1, RAD51, RAD51AP1, RAD54L,
RANBP1, RASA1, RCAN1, RECQL4, RELA, RERG, RFTN1, RGS16, RGS2, RHOA, RHOB, RHOC, RIBC2, RIPOR1, RNF166, RNF38, RP1-10C16.2, RP11-834C11.4, RP3-402G11.5, RPAIN, RPL3, RPL37, RPLP1, RPP25, RPS17,
RPS2, RRAD, RRAGD, RRM2, RRS1, RTN1, RYR1, S100A4, S100A8, SAA1, SACK1D, SAT1, SCG3, SCNN1A, SDF2L1, SEC11A, SELL, SEMG1, SERBP1, SERPINA5, SERPINF2, SERPING1, SESN2, SFMBT1, SFXN3,
SGO2, SH3BP5, SHC1, SIRT2, SLC16A7, SLC2A2, SLC35F5, SLC38A5, SLC39A14, SLC43A1, SLC43A3, SLC5A6, SLCO1B1, SLX9, SMAD4, SMG7, SMO, SNN, SNRPA, SNRPN, SNU13, SORD, SOSTDC1, SPAG5, SPARC,
SPHK1, SPP1, SPRY2, SPTLC3, SQSTM1, SRD5A1, SSR1, ST13, ST6GALNAC4, ST6GALNAC6, STAT1, STC2, STMN3, STRADB, SULF1, SULT1B1, SYDE1, SYK, SYTL1, TAGLN, TAP2, TBCD, TCEAL9, TEAD2, TERF2IP,
TEX101, TEX22, TFRC, TGDS, TGFB1I1, TGFBI, TGFBR3, TGIF2, THBD, THBS3, THOC1, THY1, TICAM1, TIMP1, TIMP2, TK1, TLCD3A, TMEM141, TMEM203, TMEM230, TMEM9, TMPRSS4, TMSB4X, TMX4, TNC,
TNFRSF12A, TNFSF10, TNNT1, TNNT2, TOMM34, TOP2B, TP53, TPCN1, TPRN, TPX2, TRAPPC4, TRIAP1, TRIP13, TRIP6, TRPM1, TSC22D1, TSPAN1, TTK, TTR, TUBA1B, TUBB6, TYMS, U2AF1, UBE2V1, UBE2V2,
UBE2W, UBOX5, UFC1, UNG, URM1, VAT1, VILL, VKORC1L1, VPS28, VPS33B, VWA5B2, WDR12, WFS1, WNT5B, XRN2, YARS1, YIF1B, ZC3H12A, ZNF133, ZNF134, ZNF256, ZNF331, ZNF655, ZNF71, ZNF83,
ZSCAN18, ZWINT
